Organism: Bos taurus
Source: Gene Ontology annotations
Aspect: biological process
Evidence codes: IEA electronic annotation; ISS sequence or structural similarity

Genes annotated directly (1):
- TARBP2 (TARBP2 subunit of RISC loading complex): involved in, IEA; ISS

Genes annotated directly: involved in, IEA (10):
- CNOT7 (CCR4-NOT transcription complex subunit 7)
- LOC100139670 (interferon-induced protein with tetratricopeptide repeats 1)
- PDE12 (phosphodiesterase 12)
- ADARB1 (adenosine deaminase RNA specific B1)
- LARP1 (La ribonucleoprotein 1, translational regulator)
- NOTCH1 (notch receptor 1)
- FKBP6 (FKBP prolyl isomerase family member 6 (inactive))
- SRPK1 (SRSF protein kinase 1)
- PPID (peptidylprolyl isomerase D)
- PABPC1 (poly(A) binding protein cytoplasmic 1)

Further genes annotated to more specific terms (2):
- TOP2A (DNA topoisomerase II alpha)
- TOP2B (DNA topoisomerase II beta)

GO term: positive regulation of viral genome replication
Any process that activates or increases the frequency, rate or extent of viral genome replication.
Identifier: GO:0045070
Synonyms: up regulation of viral genome replication; up-regulation of viral genome replication; upregulation of viral genome replication
Parent terms: is a regulation of viral genome replication; is a positive regulation of viral process
Regulates: positively regulates viral genome replication
Child terms with annotated genes: positive regulation of single stranded viral RNA replication via double stranded DNA intermediate (2)
